GOBP_PROTEIN_POLY_ADP_RIBOSYLATION
Homo sapiens, MSigDB 2026.2.Hs, GO biological process

protein poly-ADP-ribosylation

Exact source: GO:0070212

Members (7):
PARP1, PARP10, PARP14, PARP15, PARP2, TNKS, TNKS2
